Organism: Homo sapiens
Source: miEAA, miRPathDB GO Biological process mature

microRNAs (3):
hsa-miR-96-5p hsa-miR-223-3p hsa-miR-19a-3p

microRNA set: negative regulation of erythrocyte differentiation
